BTBD2 (Homo sapiens): relations recorded in curated interaction databases

BTBD2 interacts with ARIH1 (BioGRID) [PMID 27565346]; AURKB (BioGRID) [PMID 31586073]; BRD4 (IntAct) [PMID 18305892]; BRD7 (IntAct/BioGRID/HPRD) [PMID 16169070]; BTBD1 (IntAct/BioGRID) [PMID 12878161, 28514442, 33961781]; C9orf78 (BioGRID) [PMID 26186194]; CCDC102A (BioGRID) [PMID 33961781]; CCDC90B (IntAct/BioGRID/HPRD) [PMID 16169070]; CCNC (IntAct/BioGRID) [PMID 32296183]; CDK2 (BioGRID) [PMID 21988832]; CEP97 (BioGRID) [PMID 30404837]; CINP (IntAct/BioGRID) [PMID 32296183]; COP1 (BioGRID) [PMID 19295130]; COPS2 (IntAct/BioGRID) [PMID 26186194, 28514442, 33961781]; COPS3 (IntAct/BioGRID) [PMID 19295130, 26186194, 28514442, 33961781]; COPS4 (BioGRID) [PMID 19295130, 33961781]; COPS5 (IntAct/BioGRID) [PMID 19615732, 21145461, 26186194, 28514442, 33961781]; COPS6 (IntAct/BioGRID/HPRD) [PMID 16169070, 19615732, 21145461, 26186194, 28514442, 33961781]; COPS7A (IntAct/BioGRID) [PMID 26496610, 33961781]; COPS7B (BioGRID) [PMID 33961781]; COPS8 (IntAct/BioGRID) [PMID 28514442, 33961781]; COPS9 (BioGRID) [PMID 33961781]; CRMP1 (IntAct/BioGRID/HPRD) [PMID 16169070]; CUL3 (IntAct/BioGRID) [PMID 17543862, 19295130, 19995937, 21145461, 32296183, 34591642 and 2 more]; DDX50 (BioGRID) [PMID 33961781].
BTBD2 interacts with DISC1 (IntAct) [PMID 31413325]; DPPA4 (IntAct/BioGRID) [PMID 21900206]; EEF1A1 (IntAct/BioGRID/HPRD) [PMID 16169070]; ERG28 (IntAct/BioGRID/HPRD) [PMID 16169070]; FXR1 (IntAct/BioGRID) [PMID 21653829]; GAPDH (IntAct/BioGRID/HPRD) [PMID 16169070]; GBP2 (IntAct/BioGRID/HPRD) [PMID 16169070]; GDF9 (IntAct/BioGRID/HPRD) [PMID 16169070]; GPS1 (BioGRID) [PMID 33961781]; HNRNPH1 (BioGRID) [PMID 26760575]; HOGA1 (BioGRID) [PMID 33961781]; HRAS (BioGRID) [PMID 33961781]; IGSF21 (IntAct/BioGRID) [PMID 16169070]; IKZF1 (BioGRID) [PMID 33961781]; KPNA2 (BioGRID) [PMID 21988832]; MLH1 (IntAct/BioGRID) [PMID 32296183]; NGB (IntAct/BioGRID) [PMID 32296183]; NTAQ1 (IntAct/BioGRID) [PMID 32296183]; OSGIN1 (IntAct/BioGRID) [PMID 26186194, 32296183]; OTUD6B (BioGRID) [PMID 33961781]; PNMA1 (BioGRID) [PMID 33961781]; PSMD5 (IntAct/BioGRID) [PMID 32296183]; PTN (IntAct/BioGRID/HPRD) [PMID 16169070]; PYHIN1 (BioGRID) [PMID 28077445]; RBM12 (BioGRID) [PMID 33961781].
BTBD2 interacts with RBM48 (IntAct/BioGRID/HPRD) [PMID 16169070]; RIGI (BioGRID) [PMID 32513696]; RUNX1 (IntAct) [PMID 35914814]; SAR1B (BioGRID) [PMID 33961781]; SCYL1 (BioGRID) [PMID 33961781]; SETDB1 (IntAct/BioGRID/HPRD) [PMID 16169070]; SLCO2B1 (HPRD) [PMID 16169070]; SMAD1 (BIND/HPRD) [PMID 15761153]; SMAD2 (IntAct/BioGRID/HPRD) [PMID 15231748]; SRC (BioGRID) [PMID 33961781]; SVIP (BioGRID) [PMID 33961781]; TDP2 (IntAct/BioGRID) [PMID 27107012]; TGFBR1 (BIND/HPRD) [PMID 15761153]; TLE1 (IntAct/BioGRID/HPRD) [PMID 16169070]; TOP1 (BioGRID/HPRD) [PMID 11818025, 21092135]; TP53 (IntAct/BioGRID/HPRD) [PMID 16169070]; TRIM5 (IntAct/HPRD) [PMID 12878161]; TTC4 (BioGRID) [PMID 33961781]; UBE2M (BioGRID) [PMID 28581483]; UBR1 (IntAct/BioGRID/HPRD) [PMID 16169070]; UBXN1 (IntAct/BioGRID) [PMID 18775313]; UNC119 (IntAct/BioGRID/HPRD) [PMID 16169070]; ZNF512B (IntAct/BioGRID) [PMID 15231748].